# HMG20A (high mobility group 20A)

Organism: Homo sapiens
Source: ChEA3 tissue library, lymphatic
Content: genes co-expressed with the factor in samples of this tissue

Co-expressed genes (300):
AC017081.1 AC017081.3 TNPO1P1 NFYA CCDC77 RBM23 KIAA1958 ZNF41 IGHVII-20-3 DCAF1 PDCD6IPP1 VN1R1 PIK3R4 PDS5A TRDMT1 GUF1 CCDC38 KRT42P DCAF7 ZIM3 BTRC RNF43 CYP2W1 ZNF292 RAB11FIP1P1
C1GALT1 FAM117B LANCL3 HELZ SYNRG ARHGEF39 CTB-52I2.4 AC092933.4 CTB-134H23.2 IREB2 ARMC3 AMIGO3 ST3GAL5 GSG1 DNAAF6 ZNF827 MAPRE2 CRLF3 IGHV3-72 ZNF92 STMND1 METAP1 UTP15 DMRTC1B TEFM
SERTAD2 CCNG2 WDR41 RP1-303A1.1 INIP TAS2R64P AP2B1 VEZF1 TLK1 EIF2S3B FAM209A RP11-134E15.2 TRAPPC11 ASH2L ZNF101P2 SYCP1 RAB28 POGK THAP5 AFG1L WDR7 MTBP AL023806.1 ZNF564 PHOSPHO2
DDX10P2 ATAD2B RP11-340I6.6 CXorf58 IRF2 ZNF445 ZNF85 NRADDP RP11-526D8.11 ASZ1 TMPPE RP11-51L5.7 RP11-729L2.2 DMRTC1 RP11-314A15.2 INSYN2B SCYL2 HNRNPA1P12 PMS2P11 AQR STYX MEGF11 ZKSCAN8 TRMT10A ATP1A4
RP11-428G5.4 CTD-2192J16.24 RP11-974F13.5 RPAP3 BMP8B AC012066.1 RNF5P1 THAP6 ZSCAN12 NBPF17P IL5RA RP5-935K16.2 DUOX2 RPS11P6 SEPSECS RP11-466F5.9 IGHV3-52 SLC25A41 PLPBP ACD PTGES3P3 TRAF6P1 TP53BP1 CNN3P1 RSF1
AC016716.1 U91328.2 NSD1 IGHV3OR16-12 CEP135 AC007041.2 GRAMD4P3 SLC25A6P6 AC019070.1 ZNF326 ZNF736P8Y AP000721.4 MTCO1P11 CH507-42P11.1 RP11-347H15.2 RP11-510I21.1 AC020983.5 SERBP1P5 HEATR5B RP11-435F17.1 RP11-215G15.4 RP5-994D16.11 PAK2 PABPC1P10 RPS7P14
PROSER1 MTCO1P25 XXBAC-B562F10.12 ALKBH4 MAML2 RP4-791C19.1 RP3-514P16.1 ACSBG1 DCAF17 DPF2 NCAPD2P1 FAM120B TMPRSS12 RP11-463D19.2 LRRTM4 NEK5 CTD-2651B20.5 ALG6 THAP12P9 EFCAB10 TBCK ZBTB6 PSEN1 RP11-807C20.2 PLEKHA8
GOLGA8S EPS15L1 CTD-2623N2.3 METTL14 ZNF487 DMBT1L1 GAPDHP1 PCARE RPL32P3 FYTTD1 DAMA-236L13.20 RP5-994D16.12 NR2C1 SLTM CEP162 STK31 HSFX1 ATF2 C4orf46 PABPC1P3 DELEC1 SPRTN IGHV4-28 JPH4 HSF5
CCDC7 RNF111 RP5-1028K7.3 RPL21P122 FRYL FAM185A RAB8B PPIP5K2 TXLNB RP11-15G8.1 ZSCAN16 FAM193A RHCE CTD-2207O23.3 SV2C GPATCH1 CTD-2583A14.10 CDC20P1 UBE2L5 BNIP3P1 ZNF134 CEP19 C10orf88 AC008268.2 HNRNPC
NEK1 RNF39 KIF15 PHF21A ARPP19 ZBTB44 KCNJ5-AS1 CHD9 SYT2 INPP4A N4BP2 RLIMP1 ZBTB26 RP11-791G16.2 EMSY FSD1L RP11-667M19.9 DPP8 CHGB CDC42P4 LRCH1 MIS18BP1 LURAP1 EPHA4 CDNF
MSH3 RP3-391O22.3 THAP1 MTRF1 ZNF625 C1orf56 GDPD4 SHANK1 ZNF284 ETNK1 YEATS2 GABRB2 RP1-37M3.8 MTCO3P22 RTP4 USF3 USP37 MMGT1 PIPSL NHLRC2 CCDC81 AP002962.1 PARP11 TPM3 KAT7
MAPK8 HSPA1L NSD3 ECT2L SH2B3 YWHAZ CHRNA7 RP11-274B21.1 DADB-127H9.10 OR7E128P TDRD12 MBOAT4 RFC4 ZNF687 RP11-383F6.1 PDS5B GPR25 ARL14EP RPS15AP10 ZNF33B ZBTB1 LRRC37A15P TGDS AKAP9 FOXRED2
